# SALMETEROL XINAFOATE

Organism: Homo sapiens
Source: Harmonizome dataset DGIdb Drug Targets 2026
Set type: drug
Association: protein-drug associations by data aggregation and curation
Measurement: association by data aggregation

Genes (7):
- THPO (thrombopoietin)
- ADRB2 (adrenoceptor beta 2)
- KCNH2 (potassium voltage-gated channel subfamily H member 2)
- HSD17B10 (hydroxysteroid 17-beta dehydrogenase 10)
- IDH1 (isocitrate dehydrogenase (NADP(+)) 1)
- TP53 (tumor protein p53)
- EHMT2 (euchromatic histone lysine methyltransferase 2)

Link: https://dgidb.org/results?searchType=drug&searchTerms=SALMETEROL XINAFOATE
